# decreased length of facial nerve

Organism: Xenopus laevis
Source: Xenbase phenotype annotations

Decreased length or shortening of the facial nerve.

Genes whose perturbation gives this phenotype (2):
- mapt.L (microtubule associated protein tau L homeolog): morpholino injection PMID:25656701
- mapt.S (microtubule associated protein tau S homeolog): morpholino injection PMID:25656701

Identifier: XPO:0103564
Synonyms: short facial nerve
